Relations of Homo sapiens ADRA1A in curated interaction databases, through Pathway Commons

ADRA1A interacts with ABR (IntAct/HPRD) [PMID 15525470]; ACKR3 (IntAct) [PMID 28862946]; ADGRA3 (IntAct/BioGRID) [PMID 28298427]; ADRA1B (IntAct/BioGRID/HPRD) [PMID 12888550, 14645668, 15525470]; ADRA1D (HPRD) [PMID 15525470]; ANO8 (IntAct/BioGRID) [PMID 28298427]; ATP6AP2 (IntAct/BioGRID) [PMID 28298427]; BMP1 (BIND/IntAct/HPRD) [PMID 15525470]; CD81 (IntAct/BioGRID) [PMID 28298427]; CLTA (IntAct) [PMID 23460120]; CLTB (IntAct) [PMID 23460120]; CLTC (IntAct) [PMID 23460120]; CRELD1 (IntAct) [PMID 20508391]; CXCR1 (HPRD) [PMID 15946947]; CXCR2 (HPRD) [PMID 15946947]; CXCR4 (IntAct) [PMID 25775528, 27331810, 28862946]; FAM241B (IntAct/BioGRID) [PMID 28298427]; FAM50B (IntAct/BioGRID) [PMID 28298427]; FLNC (IntAct/HPRD) [PMID 15525470]; GDE1 (IntAct/BioGRID) [PMID 28298427]; GPR37 (IntAct/BioGRID) [PMID 28298427]; HHATL (IntAct/BioGRID) [PMID 28298427]; KIAA2013 (IntAct/BioGRID) [PMID 28298427]; KLHL22 (IntAct/BioGRID) [PMID 28298427]; MBOAT7 (IntAct/BioGRID) [PMID 28298427].
ADRA1A interacts with NOS1 (HPRD) [PMID 12184796]; NTNG2 (IntAct/BioGRID) [PMID 28298427]; PPP1R9B (HPRD) [PMID 11154706]; RAB31 (IntAct/BioGRID) [PMID 30021884]; RGS2 (HPRD) [PMID 15917235]; RIGI (BioGRID) [PMID 32513696]; RNF123 (BioGRID) [PMID 29676528]; SCN1B (IntAct/BioGRID) [PMID 28298427]; SGCB (IntAct/BioGRID) [PMID 28298427]; TBC1D20 (IntAct/BioGRID) [PMID 28298427]; TMEM234 (IntAct/BioGRID) [PMID 28298427]; TPCN2 (IntAct/BioGRID) [PMID 28298427]; UBR4 (IntAct/BioGRID) [PMID 28298427]; UGT8 (IntAct/BioGRID) [PMID 28298427]; VIM (IntAct/BioGRID) [PMID 30021884].
ADRA1A is in a complex with CXCR4 (CORUM) [PMID 25775528].